Organism: Homo sapiens
Source: Harmonizome dataset DisGeNET Gene-Disease Associations
Set type: disease
Association: gene-disease associations curated from genetic association studies
Measurement: genetic association by data aggregation from genome-wide association and other genetic association studies

Genes (23):
- ADA2 (adenosine deaminase 2)
- DIPK1A (divergent protein kinase domain 1A)
- DRC9 (dynein regulatory complex subunit 9)
- EPO (erythropoietin)
- GABARAPL1 (GABA type A receptor associated protein like 1)
- GABARAPL2 (GABA type A receptor associated protein like 2)
- RPL11 (ribosomal protein L11)
- RPL15 (ribosomal protein L15)
- RPL26 (ribosomal protein L26)
- RPL27 (ribosomal protein L27)
- RPL35A (ribosomal protein L35a)
- RPL5 (ribosomal protein L5)
- RPS10 (ribosomal protein S10)
- RPS10-NUDT3 (RPS10-NUDT3 readthrough)
- RPS17 (ribosomal protein S17)
- RPS19 (ribosomal protein S19)
- RPS26 (ribosomal protein S26)
- RPS27 (ribosomal protein S27)
- RPS28 (ribosomal protein S28)
- RPS29 (ribosomal protein S29)
- RPS7 (ribosomal protein S7)
- TP53 (tumor protein p53)
- TSR2 (TSR2 ribosome maturation factor)

Gene set: Diamond-Blackfan Anemia
A congenital hypoplastic anemia that is characterized by anemia (low red blood cell counts) with decreased erythroid progenitors in the bone marrow and has_material_basis insufficient levels of red blood cells due to bone marrow dysfunction. (Human Disease Ontology, DOID_1339)
Link: https://www.disgenet.org/browser/0/1/0/C2675511
